Set: Hunter-McAlpine syndrome
Species: Homo sapiens
Database: Enrichr library Rare Diseases AutoRIF ARCHS4 Predictions
Set type: genes associated with a disease
Resource: https://amp.pharm.mssm.edu/geneshot/

Genes (200):
ABCC6P1 AC008686.1 ACSS3 ADAMTS19 ADRA2C AGT AHCY AHSG AJUBA ALDH4A1 AMBP ANTXR1 AP1M2 APOB APOH APOM ARHGEF10 ARHGEF16 ARK2C ASGR1 ASGR2 ATF6 AXIN2 BAMBI BCAM
BCAR1 BPIFB2 C13orf42 CASKIN2 CBS CBX2 CCDC183 CCNE1 CDH1 CFAP251 CHPF CLDN6 COG8 COL18A1 COL27A1 CRIPTO CSF2RA CTD-2062F14.2 CTSV CYP2S1 DAG1 DCPH1 DHCR7 DHX33 DNMT3B
DPPA4 DQX1 DUSP9 EML4 EPHA1 EPHB4 ERBB3 ESRP1 ESRP2 ETV4 F11R F2 FANCD2 FEM1A FGFR1 FKBP10 FKBP9P1 FLCN FOXA3 FRAS1 FREM2 FZD5 FZD7 GATA6 GCM1
GLDC GPC3 GPT2 GRB7 HNF4A IBA57 IDH1 IGF2 IGF2BP1 IGF2BP3 IGFBP1 IRS1 ITIH2 KIF26A LAMA5 LAPTM4B LARGE2 LGR4 LIN28A LIN28B LLGL2 LRP5 LSR MAS1 MFN1
MMP11 MMP15 MST1 MST1P2 MTA3 MYH10 MYH6 MYL7 MYOCD NECTIN2 NKX2-5 NKX3-2 NOMO1 NOTUM NOVA2 NR6A1 NUBPL NXN OBSL1 PCSK9 PHC1 PKDCC PKP2 PLAG1 PLCXD1
PODXL POR POU5F1 PPARG PROC PRODH2 PRSS8 PTK7 PYCR1 QPRT RAB17 RBPMS RBPMS2 RCOR2 RP11-329N22.2 RP11-334E6.2 RP11-354K4.1 RP5-928E24.4 RRBP1 SAPCD2 SCN5A SEMA4G SEMA6A SEPHS1 SEPTIN10
SERPIND1 SERPINF2 SERPINH1 SKP2 SLC12A4 SLC16A1 SLC1A5 SLC22A31 SLC2A3 SLC39A14 SLC5A6 SLC7A3 SMO SNX5 SOAT2 SOX13 SP5 SP6 SPINDOC SRGAP1 SSTR5 SYT12 TBX3 TEAD2 TEAD3
TEAD4 TENT5B TF TFAP2C TICRR TMEM97 TRIM24 TRIM28 TRIM71 TSPAN9 TTL UBFD1 UNC93A VDAC1P8 VRTN VSIG10 VWCE WWC2 YAP1 YBX2 ZFP42 ZNF493 ZNF578 ZNRF3 ZSCAN10
